Gene set: Metastatic Endometrial Carcinoma
Species: Homo sapiens
Database: Harmonizome dataset DisGeNET Gene-Disease Associations
Link: https://www.disgenet.org/browser/0/1/0/C0813148
Set type: disease
Association: gene-disease associations curated from genetic association studies
Measurement: genetic association by data aggregation from genome-wide association and other genetic association studies

Genes (7):
EGFR, TGFBR1, PIK3CD, PIK3CB, PIK3CG, PIK3CA, EGF
